Disease: retinitis pigmentosa 14
Species: Mus musculus
Database: Alliance of Genome Resources disease annotations
Description: A retinitis pigmentosa that has material basis in mutation in the TULP1 gene on chromosome 6p21.
Identifier: DOID:0110381
Synonyms: retinitis pigmentosa, juvenile, TULP1-related; RP14
Parent terms: is a autosomal recessive disease; is a retinitis pigmentosa
Evidence codes: IEA electronic annotation; TAS traceable author statement

Associated genes (1):
- Tulp1 (TUB like protein 1): implicated, TAS (Tulp1<tm1Pjn>) PMID:10607826 | implicated via orthology, IEA based on TULP1 (Hsa)
